# PMC8814143-41419 2022 4530 MOESM12 ESM.xlsx-down ZNF32 Vs Vector-Unnamed 1

Organism: Homo sapiens
Source: Enrichr library Rummagene signatures
Set type: gene sets mined from supplementary tables of open-access papers
Resource: https://rummagene.com/

Labelled down (99):
KCNE4 OR6C70 FNIP1 SAFB KRT80 TSPAN17 SLFN14 SIGLEC14 KIF3A NSG1 FNDC4 TDP1 ULK3 GPER1 GCKR EFCAB11 KIRREL2 KISS1R FNDC7 USP53 POLQ RAPGEF3 SIGLEC5 PLA2G2E CCDC117
LEPR PKP1 OCSTAMP RRP12 ZDBF2 OR2A4 OTUD3 CYTL1 WNT9B TSSK6 DCDC2C PIAS4 PNPO MYBPHL MEIG1 IGFBP2 PUS10 FBXO34 FAM107B LEPROT TLR1 UBASH3B ICAM5 IKZF2 IL19
TMEM132B EPS8 CEP152 FBXO17 FDX2 RAPGEF1 PICALM TMEM171 BMPR1B PIGX SAFB2 PRDM7 HPD MAFG ERGIC1 SAMD3 ANAPC5 ZNF366 SPATA2L VASN IGLL5 PDZRN3 OR2A7 PISD SLC13A3
RASL12 NDUFA13 LIPN TRPV1 MDFIC GPRC6A PPM1A RAB3C LHX6 AIG1 PDGFD DENND6B FAM234B TCTN3 GJB1 PRDM9 TNFAIP6 KATNBL1 LAMC1 CEP19 IGLL1 HSD17B12 SLC25A12 PLA2G5

Study: PMC8814143
